GOBP_REGULATION_OF_MEMBRANE_POTENTIAL
Homo sapiens, MSigDB 2026.2.Hs, GO biological process

regulation of membrane potential

Exact source: GO:0042391

Members (420):
ABAT, ABCB5, ABCD1, ABL1, ACTN2, ADCY10, ADORA1, ADORA2A, ADRA1A, ADRB2, AGT, AKAP6, AKAP7, AKAP9, AKT1, ALB, ANK2, ANK3, ANO6, APP, ARL6IP5, ARRB2, ASIC3, ASIC5, ATP1A1,
ATP1A2, ATP1A3, ATP1B1, ATP1B2, ATP1B3, ATP2A2, ATP5IF1, B2M, BAD, BAIAP2, BAK1, BAX, BCL2, BCL2L1, BCO2, BEGAIN, BEST2, BIN1, BNIP3, BNIP3L, BOK, CACNA1C, CACNA1D, CACNA1G, CACNA1H,
CACNA2D1, CACNB2, CACNB3, CALM1, CALM3, CAMK2D, CASQ2, CASR, CAV1, CAV3, CBLN1, CCN6, CD36, CDKN2A, CFTR, CHRFAM7A, CHRM1, CHRNA1, CHRNA10, CHRNA2, CHRNA3, CHRNA4, CHRNA5, CHRNA6, CHRNA7,
CHRNA9, CHRNB1, CHRNB2, CHRNB3, CHRNB4, CHRND, CHRNE, CHRNG, CLCN2, CLN3, CNGB1, CNR2, CNTNAP1, CREB1, CTNNA3, CUX2, CXADR, DCN, DLG1, DLG4, DMD, DRD2, DRD4, DSC2, DSG2,
DSP, DVL1, EDN1, EHD3, EIF4A3, ELOVL4, FGF12, FGF13, FHL1, FLNA, FMR1, FXYD1, FZD9, GABRA1, GABRA2, GABRA3, GABRA4, GABRA5, GABRA6, GABRB1, GABRB2, GABRB3, GABRD, GABRE, GABRG1,
GABRG2, GABRG3, GABRR1, GABRR2, GBA1, GJA1, GJA5, GJC1, GLRA1, GLRA2, GLRA3, GLRB, GLRX, GNA11, GNA14, GNAQ, GOT1, GPD1L, GPER1, GRIA1, GRIA2, GRIA3, GRIA4, GRID1, GRID2,
GRIK1, GRIK2, GRIK3, GRIK4, GRIK5, GRIN1, GRIN2A, GRIN2B, GRIN2C, GRIN2D, GRIN3A, GRIN3B, GRM1, GRM5, GSK3A, GSK3B, HCN1, HCN2, HCN3, HCN4, HCRT, HNF1A, HTR3A, IFI6, INSYN1,
INSYN2A, JUP, KCNA1, KCNA10, KCNA2, KCNA3, KCNA4, KCNA5, KCNA6, KCNA7, KCNB1, KCNB2, KCNC1, KCNC2, KCNC3, KCNC4, KCND1, KCND2, KCND3, KCNE1, KCNE2, KCNE3, KCNE4, KCNE5, KCNF1,
KCNG1, KCNG2, KCNG3, KCNG4, KCNH1, KCNH2, KCNH3, KCNH4, KCNH5, KCNH6, KCNH7, KCNH8, KCNIP1, KCNIP2, KCNJ11, KCNJ13, KCNJ2, KCNJ3, KCNJ5, KCNJ8, KCNJ9, KCNK1, KCNK13, KCNK16, KCNK2,
KCNK3, KCNK4, KCNK5, KCNK9, KCNMA1, KCNMB1, KCNMB2, KCNMB3, KCNMB4, KCNN2, KCNN4, KCNQ1, KCNQ2, KCNS1, KCNS2, KCNS3, KCNT1, KCNV1, KCNV2, KCTD7, KDR, KIF5B, KISS1, KISS1R, KMT2A,
LRRK2, MAPK8IP2, MAPT, MEF2C, MET, MFN1, MIR1-1, MIR133A1, MIR181B1, MIR208A, MIR26A1, MIR29B1, MIR30B, MIR30D, MIR328, MLLT11, MPP2, MPV17, MTMR2, MTNR1B, MTOR, MUL1, MYH14, MYOC, NALCN,
NALF1, NDUFC2, NEDD4, NEDD4L, NLGN1, NLGN2, NLGN3, NLGN4X, NOS1, NOS1AP, NPAS4, NPFF, NPPA, NPR2, NPS, NPY2R, NRXN1, NTSR1, OPRD1, P2RX1, P2RX2, P2RX3, P2RX4, P2RX5, P2RX6,
P2RX7, PARK7, PARP1, PID1, PIEZO1, PIEZO2, PINK1, PIP5KL1, PKP2, PLN, PMAIP1, PNOC, POPDC1, POPDC2, POPDC3, PPA2, PRDX3, PRELID1, PRKAR1B, PRKCZ, PRKN, PTEN, PTK2B, PTPN3, PYCR1,
RAB3GAP1, RANGRF, RELN, RGS4, RGS7, RGS7BP, RIMS1, RIMS2, RIMS3, RIMS4, RNF122, RNF207, RTL10, RYR2, SCN10A, SCN11A, SCN1A, SCN1B, SCN2A, SCN2B, SCN3A, SCN3B, SCN4A, SCN4B, SCN5A,
SCN7A, SCN8A, SCN9A, SERTM2, SHANK1, SHANK3, SLC17A7, SLC1A7, SLC24A4, SLC25A27, SLC26A3, SLC29A1, SLC34A1, SLC39A8, SLC4A11, SLC4A3, SLC4A4, SLC4A8, SLC6A4, SLC8A1, SLC8A2, SLC8A3, SLC8B1, SLC9A1, SLMAP,
SMAD3, SMAD7, SNTA1, SOD1, SOD2, SPART, SPTBN4, SRC, SSH1, STOX1, STX1A, STX1B, SUMO1, SYT1, TAC1, TACR1, TBC1D24, TBX18, TBX5, TMEM108, TMEM161B, TMEM25, TNF, TRDN, TREM2,
TRPA1, TRPC4, TRPC5, TRPM4, TRPV1, TSPO, TUSC2, UBB, UCN3, UCP2, UNC13B, UNC79, UNC80, VCP, VPS54, WNT7A, WWP2, YWHAE, YWHAH, ZMYND8
